Organism: Homo sapiens
Source: miEAA, miRPathDB WikiPathways mature

microRNAs (140):
hsa-miR-509-3-5p, hsa-miR-892b, hsa-miR-30d-5p, hsa-miR-212-3p, hsa-miR-199a-3p, hsa-miR-16-5p, hsa-miR-885-5p, hsa-miR-18a-5p, hsa-miR-30a-5p, hsa-miR-21-3p, hsa-miR-34a-3p, hsa-let-7d-5p, hsa-miR-4804-3p, hsa-miR-197-5p, hsa-miR-4691-3p, hsa-miR-34a-5p, hsa-miR-542-3p, hsa-miR-6873-5p, hsa-miR-30c-5p, hsa-miR-27a-3p, hsa-miR-125b-1-3p, hsa-miR-425-5p, hsa-miR-6500-5p, hsa-miR-3169, hsa-miR-558,
hsa-miR-223-3p, hsa-miR-106a-5p, hsa-miR-144-3p, hsa-miR-128-3p, hsa-miR-6759-5p, hsa-miR-4643, hsa-miR-181a-5p, hsa-miR-193b-3p, hsa-miR-3132, hsa-miR-93-5p, hsa-miR-15b-5p, hsa-let-7g-5p, hsa-miR-23a-3p, hsa-miR-22-3p, hsa-let-7a-5p, hsa-miR-410-5p, hsa-miR-199a-5p, hsa-miR-28-3p, hsa-miR-6824-3p, hsa-miR-214-3p, hsa-miR-497-5p, hsa-miR-135a-5p, hsa-miR-17-5p, hsa-miR-224-5p, hsa-miR-202-3p,
hsa-let-7f-5p, hsa-miR-942-3p, hsa-miR-663a, hsa-miR-433-3p, hsa-miR-126-5p, hsa-miR-574-3p, hsa-miR-590-5p, hsa-miR-888-5p, hsa-miR-125b-5p, hsa-miR-452-5p, hsa-miR-125a-5p, hsa-miR-1208, hsa-miR-184, hsa-miR-145-5p, hsa-miR-449a, hsa-miR-422a, hsa-miR-429, hsa-miR-148a-3p, hsa-miR-374b-5p, hsa-miR-3064-5p, hsa-miR-6764-3p, hsa-miR-143-3p, hsa-miR-582-5p, hsa-miR-126-3p, hsa-let-7b-5p,
hsa-miR-142-5p, hsa-miR-15a-5p, hsa-miR-19a-3p, hsa-miR-708-5p, hsa-miR-4720-3p, hsa-let-7i-5p, hsa-miR-323a-3p, hsa-miR-101-3p, hsa-miR-29a-3p, hsa-miR-4783-5p, hsa-miR-4677-3p, hsa-miR-299-5p, hsa-miR-16-1-3p, hsa-miR-195-5p, hsa-miR-4497, hsa-miR-145-3p, hsa-miR-365a-3p, hsa-miR-218-5p, hsa-miR-6755-5p, hsa-miR-4480, hsa-miR-509-5p, hsa-miR-424-5p, hsa-miR-494-3p, hsa-miR-185-5p, hsa-miR-548au-3p,
hsa-miR-625-3p, hsa-miR-138-5p, hsa-miR-4418, hsa-miR-20b-5p, hsa-miR-451a, hsa-miR-34c-5p, hsa-miR-155-5p, hsa-miR-1178-3p, hsa-miR-133b, hsa-miR-106b-5p, hsa-miR-133a-3p, hsa-miR-3619-3p, hsa-miR-26a-5p, hsa-miR-135b-5p, hsa-miR-146a-5p, hsa-miR-124-3p, hsa-miR-576-5p, hsa-miR-378a-3p, hsa-miR-21-5p, hsa-miR-34b-3p, hsa-miR-668-3p, hsa-miR-20a-5p, hsa-miR-200a-3p, hsa-let-7c-5p, hsa-miR-6874-5p,
hsa-miR-4689, hsa-miR-4633-3p, hsa-miR-29b-3p, hsa-miR-95-3p, hsa-miR-5089-3p, hsa-miR-3940-3p, hsa-miR-5572, hsa-miR-4682, hsa-miR-98-5p, hsa-miR-3157-5p, hsa-miR-326, hsa-miR-6504-5p, hsa-miR-29b-1-5p, hsa-miR-203a-3p, hsa-miR-206

microRNA set: Hepatitis C and Hepatocellular Carcinoma
